Organism: Rattus norvegicus
Source: Gene Ontology annotations
Aspect: biological process
Evidence codes: IBA biological aspect of ancestor; IEA electronic annotation; ISO sequence orthology; ISS sequence or structural similarity

Genes annotated directly (4):
- Nmnat1 (nicotinamide nucleotide adenylyltransferase 1): involved in, IEA; ISO
- Nudt5 (nudix hydrolase 5): involved in, ISO
- Parg (poly (ADP-ribose) glycohydrolase): involved in, ISS; IBA; ISO
- Parp1 (poly (ADP-ribose) polymerase 1): involved in, ISS; IEA; ISO

GO term: ATP generation from poly-ADP-D-ribose
The process of generating ATP in the nucleus from poly-ADP-D-ribose. Nuclear ATP generation is required for extensive chromatin remodeling events that are energy-consuming.
Identifier: GO:1990966
Parent terms: is a macromolecule metabolic process; is a ATP metabolic process
